galactokinase deficiency
Xenopus tropicalis, Alliance of Genome Resources disease annotations

A galactosemia that involves an accumulation of galactose and galactitol secondary to the decreased conversion of galactose to galactose-1-phosphate by galactokinase.

Identifier: DOID:14695
Synonyms: deficiency of galactokinase; GALAC2; galactokinase deficiencies; galactokinase deficiency disease; galactokinase deficiency diseases; galactokinase deficiency with cataracts
Parent terms: is a galactosemia
Evidence codes: IEA electronic annotation

Associated genes (1):
- galk1 (galactokinase 1): implicated via orthology, IEA based on GALK1 (Hsa)
